Sperm Motility And Taxes
Rattus norvegicus, Reactome, Enrichment Map gene sets

Identifier: 10186205
Note: members projected from human orthologs

Genes (9):
Hvcn1, Catsper2, Catsperg, Catsperb, Catsper3, Catsperd, Catsper4, Catsper1, Kcnu1
